stress resistance: decreased (part 1 of 3)
Saccharomyces cerevisiae S288C, Saccharomyces Genome Database phenotype annotations

The level of resistance to stress conditions.

Child terms with annotated genes: stress resistance: decreased (zinc dichloride) (432); stress resistance: decreased (zinc(2+)) (3); stress resistance: decreased (ethanol) (3); stress resistance: decreased (acetic acid) (5); stress resistance: decreased (copper(II) sulfate) (2)
Further genes annotated only to more specific terms: 389

Genes whose perturbation gives this phenotype (476):
- ABM1: null, systematic mutation set, visible light (400-700nm), sensitive to visible light induced stress; high confidence PMID:33198745
- ACE2: null, systematic mutation set, visible light (400-700nm), sensitive to visible light induced stress; high confidence PMID:33198745
- ADD66: null, systematic mutation set, visible light (400-700nm), sensitive to visible light induced stress; high confidence PMID:33198745
- ADH5: null, systematic mutation set, visible light (400-700nm), sensitive to visible light induced stress; high confidence PMID:33198745
- ADY2: null, systematic mutation set, visible light (400-700nm), sensitive to visible light induced stress; high confidence PMID:33198745
- AIM23 (Aim23p): null, systematic mutation set, visible light (400-700nm), sensitive to visible light induced stress; medium confidence PMID:33198745
- AKL1 (serine/threonine protein kinase AKL1): null, systematic mutation set, visible light (400-700nm), sensitive to visible light induced stress; medium confidence PMID:33198745
- ALG8: null, systematic mutation set, visible light (400-700nm), sensitive to visible light induced stress; medium confidence PMID:33198745
- ALO1: null, systematic mutation set, visible light (400-700nm), sensitive to visible light induced stress; medium confidence PMID:33198745
- ALY1: null, systematic mutation set, visible light (400-700nm), sensitive to visible light induced stress; high confidence PMID:33198745
- AMD1 (AMP deaminase): null, systematic mutation set, visible light (400-700nm), sensitive to visible light induced stress; medium confidence PMID:33198745
- APE3: null, systematic mutation set, visible light (400-700nm), sensitive to visible light induced stress; high confidence PMID:33198745
- APM3 (Apm3p): null, systematic mutation set, visible light (400-700nm), sensitive to visible light induced stress; high confidence PMID:33198745
- ARC1: null, systematic mutation set, visible light (400-700nm), sensitive to visible light induced stress; medium confidence PMID:33198745
- ARD1 (peptide alpha-N-acetyltransferase complex A subunit ARD1): null, systematic mutation set, visible light (400-700nm), sensitive to visible light induced stress; medium confidence PMID:33198745
- ARE2: null, systematic mutation set, visible light (400-700nm), sensitive to visible light induced stress; medium confidence PMID:33198745
- ARL1: null, systematic mutation set, visible light (400-700nm), sensitive to visible light induced stress; high confidence PMID:33198745
- ARO4: null, systematic mutation set, visible light (400-700nm), sensitive to visible light induced stress; high confidence PMID:33198745
- ARP8: null, systematic mutation set, visible light (400-700nm), sensitive to visible light induced stress; medium confidence PMID:33198745
- ASC1: null, systematic mutation set, visible light (400-700nm), sensitive to visible light induced stress; medium confidence PMID:33198745
- ASF1: null, systematic mutation set, visible light (400-700nm), sensitive to visible light induced stress; medium confidence PMID:33198745
- ASI2: null, systematic mutation set, visible light (400-700nm), sensitive to visible light induced stress; medium confidence PMID:33198745
- ATG15: null, systematic mutation set, visible light (400-700nm), sensitive to visible light induced stress; medium confidence PMID:33198745
- ATP1: null, systematic mutation set, visible light (400-700nm), sensitive to visible light induced stress; high confidence PMID:33198745
- ATP2: null, systematic mutation set, visible light (400-700nm), sensitive to visible light induced stress; high confidence PMID:33198745
- BAS1: null, systematic mutation set, visible light (400-700nm), sensitive to visible light induced stress; high confidence PMID:33198745
- BCH2: null, systematic mutation set, visible light (400-700nm), sensitive to visible light induced stress; medium confidence PMID:33198745
- BDF1: null, systematic mutation set, visible light (400-700nm), sensitive to visible light induced stress; medium confidence PMID:33198745
- BDH2: null, systematic mutation set, visible light (400-700nm), sensitive to visible light induced stress; high confidence PMID:33198745
- BNA4: null, systematic mutation set, visible light (400-700nm), sensitive to visible light induced stress; high confidence PMID:33198745
- BRE1: null, systematic mutation set, visible light (400-700nm), sensitive to visible light induced stress; medium confidence PMID:33198745
- BRE2: null, systematic mutation set, visible light (400-700nm), sensitive to visible light induced stress; medium confidence PMID:33198745
- BRE5: null, systematic mutation set, visible light (400-700nm), sensitive to visible light induced stress; medium confidence PMID:33198745
- BRO1: null, systematic mutation set, visible light (400-700nm), sensitive to visible light induced stress; medium confidence PMID:33198745
- BTS1 (farnesyltranstransferase): null, systematic mutation set, visible light (400-700nm), sensitive to visible light induced stress; high confidence PMID:33198745
- BUD23: null, systematic mutation set, visible light (400-700nm), sensitive to visible light induced stress; medium confidence PMID:33198745
- BUD30: null, systematic mutation set, visible light (400-700nm), sensitive to visible light induced stress; medium confidence PMID:33198745
- BUD32: null, systematic mutation set, visible light (400-700nm), sensitive to visible light induced stress; medium confidence PMID:33198745
- BXI1: null, systematic mutation set, visible light (400-700nm), sensitive to visible light induced stress; medium confidence PMID:33198745
- CAF120: null, systematic mutation set, visible light (400-700nm), sensitive to visible light induced stress; medium confidence PMID:33198745
- CAF40: null, systematic mutation set, visible light (400-700nm), sensitive to visible light induced stress; medium confidence PMID:33198745
- CAR1: null, systematic mutation set, visible light (400-700nm), sensitive to visible light induced stress; high confidence PMID:33198745
- CCP1: null, systematic mutation set, visible light (400-700nm), sensitive to visible light induced stress; high confidence PMID:33198745
- CCS1: null, systematic mutation set, visible light (400-700nm), sensitive to visible light induced stress; medium confidence PMID:33198745
- CCZ1: null, systematic mutation set, visible light (400-700nm), sensitive to visible light induced stress; high confidence PMID:33198745
- CDC26: null, systematic mutation set, visible light (400-700nm), sensitive to visible light induced stress; medium confidence PMID:33198745
- CDC40: null, systematic mutation set, visible light (400-700nm), sensitive to visible light induced stress; medium confidence PMID:33198745
- CDC50: null, systematic mutation set, visible light (400-700nm), sensitive to visible light induced stress; medium confidence PMID:33198745
- CDC73: null, systematic mutation set, visible light (400-700nm), sensitive to visible light induced stress; medium confidence PMID:33198745
- CDH1 (Cdh1p): null, systematic mutation set, visible light (400-700nm), sensitive to visible light induced stress; medium confidence PMID:33198745
- CHS5 (Chs5p): null, systematic mutation set, visible light (400-700nm), sensitive to visible light induced stress; medium confidence PMID:33198745
- CIK1: null, systematic mutation set, visible light (400-700nm), sensitive to visible light induced stress; medium confidence PMID:33198745
- CIN5: null, systematic mutation set, visible light (400-700nm), sensitive to visible light induced stress; medium confidence PMID:33198745
- CLB6: null, systematic mutation set, visible light (400-700nm), sensitive to visible light induced stress; medium confidence PMID:33198745
- CMR3 (Cmr3p): null, systematic mutation set, visible light (400-700nm), sensitive to visible light induced stress; medium confidence PMID:33198745
- COA4: null, systematic mutation set, visible light (400-700nm), sensitive to visible light induced stress; medium confidence PMID:33198745
- CPA2: null, systematic mutation set, visible light (400-700nm), sensitive to visible light induced stress; high confidence PMID:33198745
- CRH1: null, systematic mutation set, visible light (400-700nm), sensitive to visible light induced stress; high confidence PMID:33198745
- CRS5: null, systematic mutation set, visible light (400-700nm), sensitive to visible light induced stress; medium confidence PMID:33198745
- CSS3: null, systematic mutation set, visible light (400-700nm), sensitive to visible light induced stress; medium confidence PMID:33198745
- CTK1 (cyclin-dependent serine/threonine protein kinase CTK1): null, homozygous diploid, visible light (400-700nm), validated most sensitive to visible light induced stress PMID:33198745; null, systematic mutation set, visible light (400-700nm), sensitive to visible light induced stress; medium confidence PMID:33198745
- CTS1: null, systematic mutation set, visible light (400-700nm), sensitive to visible light induced stress; high confidence PMID:33198745
- CTT1: null, classical genetics, decreased survival after dehydration; 4-9% final water content PMID:16184761
- CUE2: null, systematic mutation set, visible light (400-700nm), sensitive to visible light induced stress; high confidence PMID:33198745
- CUZ1: null, systematic mutation set, visible light (400-700nm), sensitive to visible light induced stress; medium confidence PMID:33198745
- CWC27: null, systematic mutation set, visible light (400-700nm), sensitive to visible light induced stress; high confidence PMID:33198745
- CYB5: null, systematic mutation set, visible light (400-700nm), sensitive to visible light induced stress; medium confidence PMID:33198745
- CYC2: null, systematic mutation set, visible light (400-700nm), sensitive to visible light induced stress; medium confidence PMID:33198745
- DBP3: null, systematic mutation set, visible light (400-700nm), sensitive to visible light induced stress; medium confidence PMID:33198745
- DBP7: null, systematic mutation set, visible light (400-700nm), sensitive to visible light induced stress; medium confidence PMID:33198745
- DEG1: null, systematic mutation set, visible light (400-700nm), sensitive to visible light induced stress; medium confidence PMID:33198745
- DFP3: null, systematic mutation set, visible light (400-700nm), sensitive to visible light induced stress; high confidence PMID:33198745
- DIA2: null, systematic mutation set, visible light (400-700nm), sensitive to visible light induced stress; medium confidence PMID:33198745
- DIA3 (putative acid phosphatase DIA3): null, systematic mutation set, visible light (400-700nm), sensitive to visible light induced stress; high confidence PMID:33198745
- DID2 (Did2p): null, systematic mutation set, visible light (400-700nm), sensitive to visible light induced stress; medium confidence PMID:33198745
- DMO1: null, systematic mutation set, visible light (400-700nm), sensitive to visible light induced stress; high confidence PMID:33198745
- DOA1: null, systematic mutation set, visible light (400-700nm), sensitive to visible light induced stress; high confidence PMID:33198745
- DPH2: null, homozygous diploid, visible light (400-700nm), validated most sensitive to visible light induced stress PMID:33198745; null, systematic mutation set, visible light (400-700nm), sensitive to visible light induced stress; high confidence PMID:33198745
- DPH5: null, homozygous diploid, visible light (400-700nm), validated most sensitive to visible light induced stress PMID:33198745; null, systematic mutation set, visible light (400-700nm), sensitive to visible light induced stress; medium confidence PMID:33198745
- DPH6: null, systematic mutation set, visible light (400-700nm), sensitive to visible light induced stress; medium confidence PMID:33198745
- DSE4: null, systematic mutation set, visible light (400-700nm), sensitive to visible light induced stress; high confidence PMID:33198745
- EAF3: null, systematic mutation set, visible light (400-700nm), sensitive to visible light induced stress; medium confidence PMID:33198745
- ECM29: null, systematic mutation set, visible light (400-700nm), sensitive to visible light induced stress; medium confidence PMID:33198745
- ECM3: null, systematic mutation set, visible light (400-700nm), sensitive to visible light induced stress; medium confidence PMID:33198745
- ECM8: null, systematic mutation set, visible light (400-700nm), sensitive to visible light induced stress; high confidence PMID:33198745
- EDE1: null, systematic mutation set, visible light (400-700nm), sensitive to visible light induced stress; high confidence PMID:33198745
- EFT1: null, systematic mutation set, visible light (400-700nm), sensitive to visible light induced stress; medium confidence PMID:33198745
- ELO2: null, systematic mutation set, visible light (400-700nm), sensitive to visible light induced stress; medium confidence PMID:33198745
- EMC1: null, systematic mutation set, visible light (400-700nm), sensitive to visible light induced stress; high confidence PMID:33198745
- EOS1: null, systematic mutation set, visible light (400-700nm), sensitive to visible light induced stress; high confidence PMID:33198745
- ERG3: null, systematic mutation set, visible light (400-700nm), sensitive to visible light induced stress; medium confidence PMID:33198745
- ERG6: null, systematic mutation set, visible light (400-700nm), sensitive to visible light induced stress; medium confidence PMID:33198745
- ESL2: null, systematic mutation set, visible light (400-700nm), sensitive to visible light induced stress; high confidence PMID:33198745
- FAT1: null, systematic mutation set, visible light (400-700nm), sensitive to visible light induced stress; high confidence PMID:33198745
- FEN2: null, systematic mutation set, visible light (400-700nm), sensitive to visible light induced stress; high confidence PMID:33198745
- FLO1 (flocculin FLO1): null, systematic mutation set, visible light (400-700nm), sensitive to visible light induced stress; medium confidence PMID:33198745
- FLO10: null, systematic mutation set, visible light (400-700nm), sensitive to visible light induced stress; high confidence PMID:33198745
- FMP40: null, systematic mutation set, visible light (400-700nm), sensitive to visible light induced stress; high confidence PMID:33198745
- FMP41: null, systematic mutation set, visible light (400-700nm), sensitive to visible light induced stress; medium confidence PMID:33198745
- FOX2: null, systematic mutation set, visible light (400-700nm), sensitive to visible light induced stress; high confidence PMID:33198745
- FRE8: null, systematic mutation set, visible light (400-700nm), sensitive to visible light induced stress; medium confidence PMID:33198745
- FUR4: null, systematic mutation set, visible light (400-700nm), sensitive to visible light induced stress; medium confidence PMID:33198745
- FYV10: null, systematic mutation set, visible light (400-700nm), sensitive to visible light induced stress; medium confidence PMID:33198745
- FYV5: null, systematic mutation set, visible light (400-700nm), sensitive to visible light induced stress; medium confidence PMID:33198745
- FYV6: null, systematic mutation set, visible light (400-700nm), sensitive to visible light induced stress; medium confidence PMID:33198745
- FYV7: null, systematic mutation set, visible light (400-700nm), sensitive to visible light induced stress; medium confidence PMID:33198745
- GAL11: null, systematic mutation set, visible light (400-700nm), sensitive to visible light induced stress; medium confidence PMID:33198745
- GCR2: null, systematic mutation set, visible light (400-700nm), sensitive to visible light induced stress; high confidence PMID:33198745
- GFD2: null, systematic mutation set, visible light (400-700nm), sensitive to visible light induced stress; high confidence PMID:33198745
- GIS2: null, systematic mutation set, visible light (400-700nm), sensitive to visible light induced stress; high confidence PMID:33198745
- GMC2: null, systematic mutation set, visible light (400-700nm), sensitive to visible light induced stress; medium confidence PMID:33198745
- GMH1: null, systematic mutation set, visible light (400-700nm), sensitive to visible light induced stress; high confidence PMID:33198745
- GND1: null, homozygous diploid, visible light (400-700nm), validated most sensitive to visible light induced stress PMID:33198745; null, systematic mutation set, visible light (400-700nm), sensitive to visible light induced stress; medium confidence PMID:33198745
- GNP1: null, systematic mutation set, visible light (400-700nm), sensitive to visible light induced stress; high confidence PMID:33198745
- GPB2: null, systematic mutation set, visible light (400-700nm), sensitive to visible light induced stress; high confidence PMID:33198745
- GSH1: null, systematic mutation set, visible light (400-700nm), sensitive to visible light induced stress; medium confidence PMID:33198745
- GSH2: null, systematic mutation set, visible light (400-700nm), sensitive to visible light induced stress; high confidence PMID:33198745
- GTR2: null, systematic mutation set, visible light (400-700nm), sensitive to visible light induced stress; high confidence PMID:33198745
- GUF1: null, homozygous diploid, visible light (400-700nm), validated most sensitive to visible light induced stress PMID:33198745; null, systematic mutation set, visible light (400-700nm), sensitive to visible light induced stress; medium confidence PMID:33198745
- GYP6: null, systematic mutation set, visible light (400-700nm), sensitive to visible light induced stress; medium confidence PMID:33198745
- HBS1: null, systematic mutation set, visible light (400-700nm), sensitive to visible light induced stress; high confidence PMID:33198745
- HCH1: null, systematic mutation set, visible light (400-700nm), sensitive to visible light induced stress; medium confidence PMID:33198745
- HCR1: null, systematic mutation set, visible light (400-700nm), sensitive to visible light induced stress; medium confidence PMID:33198745
- HFI1: null, systematic mutation set, visible light (400-700nm), sensitive to visible light induced stress; medium confidence PMID:33198745
- HGH1: null, systematic mutation set, visible light (400-700nm), sensitive to visible light induced stress; high confidence PMID:33198745
- HIR3: null, systematic mutation set, visible light (400-700nm), sensitive to visible light induced stress; high confidence PMID:33198745
- HMS1: null, systematic mutation set, visible light (400-700nm), sensitive to visible light induced stress; medium confidence PMID:33198745
- HMT1: null, systematic mutation set, visible light (400-700nm), sensitive to visible light induced stress; high confidence PMID:33198745
- HOF1: null, systematic mutation set, visible light (400-700nm), sensitive to visible light induced stress; medium confidence PMID:33198745
- HOG1: null, homozygous diploid, visible light (400-700nm), validated most sensitive to visible light induced stress PMID:33198745; null, systematic mutation set, visible light (400-700nm), sensitive to visible light induced stress; medium confidence PMID:33198745
- HRB1: null, systematic mutation set, visible light (400-700nm), sensitive to visible light induced stress; medium confidence PMID:33198745
- HSP12: null, classical genetics, sensitive to rapid changes in barometric pressure PMID:14570591
- HUB1: null, systematic mutation set, visible light (400-700nm), sensitive to visible light induced stress; medium confidence PMID:33198745
- HYR1: null, systematic mutation set, visible light (400-700nm), sensitive to visible light induced stress; medium confidence PMID:33198745
- IDS2: null, systematic mutation set, visible light (400-700nm), sensitive to visible light induced stress; medium confidence PMID:33198745
- IES3: null, systematic mutation set, visible light (400-700nm), sensitive to visible light induced stress; medium confidence PMID:33198745
- INO4: null, systematic mutation set, visible light (400-700nm), sensitive to visible light induced stress; medium confidence PMID:33198745
- IRA2: null, systematic mutation set, visible light (400-700nm), sensitive to visible light induced stress; medium confidence PMID:33198745
- IRC10: null, systematic mutation set, visible light (400-700nm), sensitive to visible light induced stress; medium confidence PMID:33198745
- IRC13: null, systematic mutation set, visible light (400-700nm), sensitive to visible light induced stress; medium confidence PMID:33198745
- IRC18: null, systematic mutation set, visible light (400-700nm), sensitive to visible light induced stress; medium confidence PMID:33198745
- IRS4: null, systematic mutation set, visible light (400-700nm), sensitive to visible light induced stress; high confidence PMID:33198745
- ISW1: null, systematic mutation set, visible light (400-700nm), sensitive to visible light induced stress; high confidence PMID:33198745
- JHD2: null, systematic mutation set, visible light (400-700nm), sensitive to visible light induced stress; high confidence PMID:33198745
- KEX2: null, systematic mutation set, visible light (400-700nm), sensitive to visible light induced stress; medium confidence PMID:33198745
- KIN2: null, systematic mutation set, visible light (400-700nm), sensitive to visible light induced stress; medium confidence PMID:33198745
- KIN3 (serine/threonine protein kinase KIN3): null, systematic mutation set, visible light (400-700nm), sensitive to visible light induced stress; high confidence PMID:33198745
- LAG2: null, systematic mutation set, visible light (400-700nm), sensitive to visible light induced stress; medium confidence PMID:33198745
- LAM6: null, systematic mutation set, visible light (400-700nm), sensitive to visible light induced stress; medium confidence PMID:33198745
- LDB17: null, systematic mutation set, visible light (400-700nm), sensitive to visible light induced stress; high confidence PMID:33198745
- LDB7 (Ldb7p): null, systematic mutation set, visible light (400-700nm), sensitive to visible light induced stress; medium confidence PMID:33198745
- LEC1 (Lec1p): null, systematic mutation set, visible light (400-700nm), sensitive to visible light induced stress; high confidence PMID:33198745
- LGE1: null, systematic mutation set, visible light (400-700nm), sensitive to visible light induced stress; medium confidence PMID:33198745
- LIA1: null, systematic mutation set, visible light (400-700nm), sensitive to visible light induced stress; medium confidence PMID:33198745
- LOA1 (lysophosphatidic acid acyltransferase LOA1): null, systematic mutation set, visible light (400-700nm), sensitive to visible light induced stress; medium confidence PMID:33198745
- LOC1: null, systematic mutation set, visible light (400-700nm), sensitive to visible light induced stress; medium confidence PMID:33198745
- LRP1 (Lrp1p): null, systematic mutation set, visible light (400-700nm), sensitive to visible light induced stress; medium confidence PMID:33198745
- LSM1: null, systematic mutation set, visible light (400-700nm), sensitive to visible light induced stress; medium confidence PMID:33198745
- LSM6: null, systematic mutation set, visible light (400-700nm), sensitive to visible light induced stress; medium confidence PMID:33198745
- LTV1: null, systematic mutation set, visible light (400-700nm), sensitive to visible light induced stress; medium confidence PMID:33198745
